Gene set: neuronal ribonucleoprotein granule
Species: Homo sapiens
Database: Harmonizome dataset COMPARTMENTS Text-mining Protein Localization Evidence Scores
Description: A ribonucleoprotein complex that is found in the cytoplasm of axons and dendrites, and transports translationally silenced mRNAs to dendritic synapses, where they are released and translated in response to specific exogenous stimuli. (Gene Ontology, GO_0071598)
Set type: cellular component
Association: protein-cellular component associations from automated text-mining of biomedical literature
Measurement: association by text-mining

Genes (20):
SAMD4A CAPRIN1 HNRNPA3 PQBP1 FXR2 DDX1 KHSRP NPAS4 AGO2 CARM1 ARC MN1 CPEB1 HTT GRIA4 SMN2 BDNF CAMK2A CDKN1A STAU1
